colorectal cancer
Mus musculus, miEAA, MNDR mature

microRNAs (16):
mmu-miR-144-3p, mmu-miR-17-5p, mmu-miR-199a-5p, mmu-miR-199b-3p, mmu-miR-199b-5p, mmu-miR-19a-3p, mmu-miR-200a-3p, mmu-miR-21a-5p, mmu-miR-27a-3p, mmu-miR-28a-3p, mmu-miR-28a-5p, mmu-miR-324-5p, mmu-miR-342-3p, mmu-miR-34a-5p, mmu-miR-375-3p, mmu-miR-491-5p
